MP_ABNORMAL_RETROPERITONEAL_FAT_PAD_MORPHOLOGY
Mus musculus, MSigDB 2026.2.Mm, Mammalian Phenotype Ontology

any structural anomaly of the encapsulated adipose tissue found on the dorsal side of the peritoneum

Exact source: MP:0005337

Members (44):
Gdf15, Pparg, Arv1, Esrra, Cidec, Mstn, Gpr61, Lipa, Rcan2, Rps6kb1, Bscl2, Eif4ebp1, Asap1, Gng3, Plin1, Prcp, Pomc, Adig, Nos3, Npy5r, Npy1r, Gpr12, a, Npffr2, Ccny,
Hint2, Slc27a5, Nr1h4, Ghr, Slc30a5, Il1r1, Npr3, Plvap, Npy6r, Ppargc1a, Gpam, Alkal2, Gpr45, Klf3, Pon3, Esr1, Wrn, Kdm3a, Coprs
